# Hoxd8 (homeobox D8)

Organism: Mus musculus
Source: DoRothEA, low-confidence levels D and E
Confidence scale: A (highest, curated) to E (lowest, predicted from motifs or co-expression)

Confidence E, positive mode of regulation (428):
A2m, Abca8b, Abcb5, Abcc9, Abcd2, Abraxas1, Acss1, Actbl2, Actl7a, Adam33, Adarb2, Adcy4, Add3, Adgrv1, Afap1l1, Alg14, Angptl2, Angptl6, Ank2, Ano4, Aoc3, Arap2, Arhgap17, Arhgap19, Arhgap28,
Arhgdib, Arhgef15, Armc8, Arpp21, Atf6b, Atf7ip2, Atg7, Atmin, Atosa, Atp1a2, Atp6v0a1, B3galt5, Banf1, Batf2, Baz1a, Begain, Bfar, Bhlhe40, Bmp2k, Bmx, Bnc2, Bpifc, C1qtnf3, Calhm2, Card6,
Cav2, Cc2d2a, Ccdc116, Ccdc150, Ccdc66, Ccdc83, Cd320, Cd84, Cdc42bpa, Cdh6, Cdk15, Cds2, Cenpf, Cer1, Cfap44, Cfap69, Chmp7, Chrm5, Cldn5, Clec14a, Clec1a, Clec7a, Clip1, Clnk, Clpb,
Cmtm3, Cnga3, Cnrip1, Cntln, Cntn4, Cntn5, Cntrob, Col5a2, Comp, Coq8b, Corin, Cpt1c, Crb1, Cul3, Cyp4f14, Cyp4f15, Cyp4f40, Cyp7a1, Cyth3, Cyyr1, D030056L22Rik, D630045J12Rik, Ddx60, Dhx15, Dipk2b,
Dmtf1, Dmtf1l, Dnah8, Dnah9, Dok5, Drd1, Dstyk, Dtna, Dync2li1, Dzank1, Ear1, Ear10, Ear14, Ear2, Ear6, Ecd, Ecscr, Eda, Edem2, Edil3, Eef1e1, Efcab3, Efemp1, Egfl7, Egln1,
Eif2s1, Elac2, Emcn, Eml4, Emx2, Enpp2, Enpp4, Esco2, Exd1, Fabp2, Fam240a, Fanca, Fgd5, Fitm2, Fkbp9, Fli1, Flt4, Fmn2, Fn1, Focad, Frmpd1, Fzr1, Galnt1, Gda, Gfm1,
Gimd1, Gipc2, Gja8, Gjb6, Gmds, Gng11, Gpd2, Gphn, Gpr171, Gria1, Grik1, Gtf2e2, Guf1, Hdac6, Hectd1, Hesx1, Hnrnpm, Hoxa3, Hoxa4, Hoxa5, Hoxb2, Hoxb6, Hoxb7, Hoxc4, Hoxc6,
Hoxd10, Hoxd9, Hyal1, Ido2, Igf2, Ikzf4, Il17rd, Il2ra, Il36rn, Ino80b, Ipo11, Irak2, Irx4, Itprid2, Kank3, Kat14, Katnal1, Kbtbd11, Kctd12, Kdm5a, Klb, Klf14, Kmt2e, Krt23, Krt28,
Larp4, Ldb2, Lgals8, Lhfp, Lipi, Lipn, Llph, Lmo2, Loxhd1, Lrrtm4, Lsm12, Lyg2, Macrod2, Magi2, Mapk8, Mdga2, Meiob, Meox2, Mlip, Mmp8, Mmrn1, Mon2, Morc4, Mpp2, Mpv17l,
Mthfr, Myb, Myct1, Myh3, Myo6, Nans, Napg, Ncoa5, Ncor1, Ndnf, Nek11, Neurog2, Nme4, Nono, Nova1, Nova2, Nox4, Nr2f2, Nras, Nrgn, Nrn1, Nt5c2, Nxn, Oaf, Or10a3,
Or10a3b, Or10a3m, Or10a3n, Or10a48, Or10a49, Or12d17, Or2at4, Or2t1, Or4d11, Or7c70, Osbpl1a, Pabpc5, Pak3, Palld, Palm, Palmd, Papss1, Pard3, Pcdhb3, Pcdhb5, Pcdhb7, Pcdhb9, Pcdhgc3, Pcnx4, Pcsk2,
Pde2a, Picalm, Pkn2, Plekha5, Plppr4, Pls3, Pmch, Polr3b, Postn, Ppp1r8, Ppp3cc, Prdx1, Prkacb, Prmt9, Prox1, Prr23a1, Prr23a2, Prr23a3, Prr23a4, Ptpn12, Ptpro, Ptx4, Qprt, R3hdm2, Rab11fip5,
Rabep2, Rabggtb, Raf1, Rasip1, Rassf6, Rbm14, Reck, Rftn2, Rhoj, Rnase2a, Rnase2b, Rpp25, Rundc3b, Runx1t1, Sarm1, Scn3b, Scn7a, Sec23b, Sec24a, Sell, Sema6a, Senp1, Septin6, Setd5, Setdb2,
Sgcb, Sgms2, Sh3yl1, Shank3, She, Shroom4, Siglecg, Sin3a, Sit1, Skap2, Slamf1, Slc11a2, Slc17a7, Slc25a4, Slc35g2, Slc5a12, Slc6a2, Slco1a1, Slco1a4, Slco1a5, Slco1a6, Slf2, Smarcad1, Smc6, Smchd1,
Smco1, Sncg, Sntg2, Snx13, Snx14, Sostdc1, Ssc5d, Stxbp1, Sult1c1, Sult1e1, Sult3a1, Sult3a2, Sult5a1, Syngr1, Synrg, Sytl4, Tab1, Tafa2, Tal1, Tas2r120, Tas2r136, Tatdn3, Tbx1, Tcf4, Tex47,
Tfpi, Thsd1, Tie1, Tle3, Tlr2, Tmc5, Tmem163, Tmem181a, Tmem221, Tmem236, Tmem35b, Tmod3, Tmprss11d, Tmtc4, Tnfaip8l3, Trafd1, Trhde, Trim75, Trip4, Tsga10, Tspan3, Tspan7, Tubal3, Tulp4, Ubap1,
Ubr3, Usp53, Utp14a, Utp14b, Utrn, Vegfc, Vezt, Vip, Vps41, Vtn, Wapl, Wdhd1, Wipi2, Wwtr1, Xpot, Yap1, Yipf4, Ythdc1, Ywhah, Zfp146, Zfp280d, Zfp37, Zfp521, Zfp541, Zfp652,
Zfp839, Zng1, Zscan22
